Organism: Homo sapiens
Source: DisGeNET, all sources
Class: Sign or Symptom

Score below 0.1, mostly text-mined (33):
BDNF CRHR1 NR3C1 ADCYAP1R1 APOE AVP CAPS CNR1 CRP CYP2D6 ACE FAAH FCGR1A FCGR1BP HTR1A IL1B KRT7 LTBP3 NR3C2 NPY OPRM1 PPARD PPP1R3C RGS2 SLC6A4
SRD5A2 TAL1 THAS ADIPOQ SCLY PPP1R3B MIR19B1 LOC107987479

Disease: Symptoms of stress
UMLS: C0521991
